# SRSF5 (serine and arginine rich splicing factor 5)

Organism: Homo sapiens
Source: RegNetwork

Targets (7):
- CD101 (CD101 molecule)
- OLFM2 (olfactomedin 2)
- PPARGC1A (PPARG coactivator 1 alpha)
- SMURF1 (SMAD specific E3 ubiquitin protein ligase 1)
- SREK1 (splicing regulatory glutamic acid and lysine rich protein 1)
- SRPK1 (SRSF protein kinase 1)
- TNK2 (tyrosine kinase non receptor 2)
